positive regulation of L-leucine import across plasma membrane
Schizosaccharomyces pombe, Gene Ontology annotations

Any process that activates or increases the frequency, rate or extent of L-leucine import across plasma membrane.

Identifier: GO:1905534
Synonyms: positive regulation of L-leucine import into cell; up regulation of L-leucine import into cell; upregulation of L-leucine import into cell
Parent terms: is a positive regulation of organic acid transport; is a positive regulation of transmembrane transport; is a positive regulation of amino acid transport; is a regulation of L-leucine import across plasma membrane
Regulates: positively regulates L-leucine import across plasma membrane
Aspect: biological process
Evidence codes: IMP mutant phenotype

Genes annotated directly (3):
- pas1 (cyclin Pas1): involved in, IMP PMID:16115814
- tsc1 (Rheb GAP, hamartin Tsc1): involved in, IMP PMID:16115814
- tsc2 (Rheb GAP, tuberin Tsc2): involved in, IMP PMID:16115814
